RBP5 (Homo sapiens): relations recorded in curated interaction databases

RBP5 interacts with ABCC5 (BioGRID) [PMID 21988832]; AGR2 (IntAct/BioGRID) [PMID 32296183]; CCNDBP1 (IntAct/BioGRID) [PMID 25416956]; H3-4 (BioGRID) [PMID 24793694]; HNF1A (BIND) [PMID 14988562]; HNF4A (BIND) [PMID 14988562]; HSCB (IntAct/BioGRID) [PMID 28380382]; NR0B2 (BioGRID) [PMID 21988832].